serine O-acyltransferase activity
Bos taurus, Gene Ontology annotations

Catalysis of the reaction: a fatty acyl-CoA + L-seryl-[protein] = CoA + O-fatty acyl-L-seryl-[protein].

Identifier: GO:0016412
Parent terms: is a acyltransferase activity, transferring groups other than amino-acyl groups
Aspect: molecular function
Evidence codes: IBA biological aspect of ancestor; IEA electronic annotation

Genes annotated directly (1):
- MBOAT4 (membrane bound O-acyltransferase domain containing 4): enables, IBA; IEA
